nephrotic syndrome type 8
Rattus norvegicus, Rat Genome Database disease ontology annotations

A familial nephrotic syndrome characterized by neonatal or early childhood onset steroid resistant renal disease that has material basis in homozygous or compound heterozygous mutation in the ARHGDIA gene on chromosome 17q25.

Identifier: DOID:0080389
Synonyms: ARHGDIA-RELATED CONDITION; NPHS8
Parent terms: is a autosomal recessive disease; is a familial nephrotic syndrome
Evidence codes: ISO sequence orthology

Genes annotated directly (1):
- Arhgdia (Rho GDP dissociation inhibitor alpha): ISO from OMIM; ISO from ClinVar PMID:25741868
